Organism: Homo sapiens
Source: Enrichr library GO Cellular Component 2026
Set type: genes annotated to a Gene Ontology cellular component
Resource: http://www.geneontology.org/

Genes (28):
- ATL1 (atlastin GTPase 1)
- GBF1 (golgi brefeldin A resistant guanine nucleotide exchange factor 1)
- GOLGA2 (golgin A2)
- GOLGA6A (golgin A6 family member A)
- GOLGA6B (golgin A6 family member B)
- GOLGA6C (golgin A6 family member C)
- GOLGA6D (golgin A6 family member D)
- GOLGA8A (golgin A8 family member A)
- GOLGA8B (golgin A8 family member B)
- GOLGA8G (golgin A8 family member G)
- GOLGA8H (golgin A8 family member H)
- GOLGA8J (golgin A8 family member J)
- GOLGA8K (golgin A8 family member K)
- GOLGA8M (golgin A8 family member M)
- GOLGA8N (golgin A8 family member N)
- GOLGA8O (golgin A8 family member O)
- GOLGA8Q (golgin A8 family member Q)
- GOLGA8R (golgin A8 family member R)
- GOLGA8S (golgin A8 family member S)
- GOLGA8T (golgin A8 family member T)
- GOLT1A (golgi transport 1A)
- LLGL1 (LLGL scribble cell polarity complex component 1)
- NECAB3 (N-terminal EF-hand calcium binding protein 3)
- NSG2 (neuronal vesicle trafficking associated 2)
- SLC30A5 (solute carrier family 30 member 5)
- SLC30A7 (solute carrier family 30 member 7)
- TMEM59 (transmembrane protein 59)
- XYLT1 (xylosyltransferase 1)

Gene list: Golgi Cis Cisterna (GO:0000137)
